lethal - all die before end of larval stage (part 1 of 3)
Drosophila melanogaster, FlyBase phenotype annotations (phenotypic class, or the anatomical structure affected)

A phenotype of a population that is the death of all animals in that population at some stage or stages before the end of the larval stage.

Identifier: FBcv:0002002
Synonyms: lethal - all die before end of third instar larval stage
Parent terms: is a lethal - all die before end of prepupal stage
Child terms with annotated genes: lethal - all die before end of second instar larval stage (1334); lethal - all die during larval stage (80)
Aspect: phenotypic class
Further genes annotated only to more specific terms: 1130

Genes whose perturbation gives this phenotype (1081):
- Su(var)2-10: Su(var)2-10<zimp-2> PMID:10732682
- Pdk1: Pdk1<EP3091> (recessive) PMID:11752451
- l(3)3450-M: l(3)3450-M<H1> (recessive)
- ash1 (absent, small, or homeotic discs 1): ash1<4> (recessive) PMID:8725238; ash1<17> (recessive) PMID:8725238
- Tet (Ten-Eleven Translocation (TET) family protein): Tet<null> PMID:35396259
- l(1)16Ff (lethal (1) 16Ff): l(1)16Ff<2288> (recessive) PMID:2116353
- l(1)8Ab (lethal (1) 8Ab): l(1)8Ab<2> (recessive) PMID:2499512
- mod: mod<S095214> (recessive) PMID:9409831; mod<L8> PMID:7859742
- sti (sticky): sti<1> (recessive) PMID:2498166
- twf: twf<110> PMID:20410372; twf<102> PMID:20410372
- l(3)94Fa: l(3)94Fa<1218> (recessive) PMID:8244007
- l(2)60Dd: l(2)60Dd<B150> (recessive) PMID:2127581
- l(1)G0186: l(1)G0186<G0186>
- Su(Tpl): Su(Tpl)<S085401> (recessive) PMID:9409831; Su(Tpl)<S000606> (recessive) PMID:9409831
- l(3)S060903: l(3)S060903<S060903> (recessive) PMID:9409831; l(3)S060903<S060903> (recessive)
- eIF5B: eIF5B<unspecified> (recessive) PMID:10678180
- 18w: 18w<Δ7-35> (recessive) PMID:7600965; 18w<Δ1-82> (recessive) PMID:7600965
- RpS2: RpS2<PRTT> (recessive) PMID:7982558; RpS2<PRW1> (recessive) PMID:7982558
- Cul3: Cul3<gft4> (recessive) PMID:15511641; Cul3<d577> (recessive) PMID:15511641; Cul3<gft1> (recessive) PMID:15511641
- l(3)S096516b: l(3)S096516b<S096516b> (recessive) PMID:9409831
- Scm (Sex comb on midleg): Scm<D2> PMID:3098596; Scm<D1> PMID:3098596; Scm<5> (recessive) PMID:9755199
- Fas2: Fas2<eB78> (recessive) PMID:1913818; Fas2<EB112> (recessive) PMID:8893022; Fas2<EB112> (recessive) PMID:1913818; 2 more
- Pen: oho31<k14401b> PMID:8224829
- sqz: sqz<02102> (recessive) PMID:8978055; sqz<02102> (recessive) PMID:9549054
- Bsg: Bsg<06243> (recessive) PMID:15928045; Bsg<k13638> (recessive) PMID:15928045
- nclb: nclb<2> PMID:21752937
- Nedd8: Nedd8<AN024> (recessive) PMID:12231629
- intro: intro<9> (recessive) PMID:2499511
- l(3)SG2: l(3)SG2<1> (recessive) PMID:2498166
- RpS21: RpS21<R12> (recessive) PMID:10022917
- RagC-D: RagC-D<EY11726> PMID:18604198
- Sxl: Sxl<M1> PMID:6402396
- l(1)2Br: l(1)2Br<1> (recessive) PMID:2499512
- Gsc: Gsc<05341> (recessive) PMID:8670808
- Raf: Raf<11> (recessive) PMID:9389658; Raf<G0475>
- l(1)8Aa: l(1)8Aa<7> (recessive) PMID:2499512; l(1)8Aa<7> (maternal effect) PMID:6479445
- uncl: uncl<10> (recessive) PMID:2499512
- Hpd: Hpd<MI12465-TG4.0> PMID:38416643
- l(1)G0458: l(1)G0458<G0458>
- B52: B52<ED> (recessive) PMID:7565780; B52<R2> (recessive) PMID:7565780; B52<s2249> PMID:27725692; 1 more
- l(1)G0212: l(1)G0212<G0212>
- prg (piragua): prg<3> PMID:28011160; prg<2> PMID:28011160; prg<1> PMID:28011160
- mTerf3: mTerf3<KO> PMID:23300484
- l(3)S015012: l(3)S015012<S015012> (recessive) PMID:9409831; l(3)S015012<S015012> (recessive)
- l(3)S023549: l(3)S023549<S023549> (recessive); l(3)S023549<S090101> (recessive)
- CG2021: CG2021<neo7> PMID:2511069
- nito: nito<1> PMID:26324914
- l(3)3450-K: l(3)3450-K<K5> (recessive)
- PolD1: PolD1<I10> (recessive) PMID:8601490
- sd-11: sd-11<19> (recessive) PMID:14504225
- dpp: dpp<s26> PMID:2120113; dpp<s5> PMID:2120113; dpp<s18> PMID:2120113; 16 more
- l(1)air16: l(1)air16<b> (recessive) PMID:1907895; l(1)air16<c> (recessive) PMID:1907895; l(1)air16<d> (recessive) PMID:1907895; 1 more
- l(3)S083311: l(3)S083311<S083311> (recessive) PMID:9409831
- l(3)S023014b: l(3)S023014b<S023014b> (recessive) PMID:9409831
- didum: didum<unspecified> (recessive) PMID:17517962; didum<Q1052st> (recessive) PMID:16126191
- l(3)S119005: l(3)S119005<S119005> (recessive) PMID:9409831
- prel: prel<1> (recessive) PMID:19855018
- Prosbeta6: Prosβ6<3> (recessive) PMID:2118870; Prosβ6<3> (recessive) PMID:8415617; Prosβ6<rv10e> (recessive) PMID:9872961; 3 more
- l(1)14Cd: l(1)14Cd<XR39> (recessive) PMID:8244005; l(1)14Cd<11b-8> (recessive) PMID:8244005
- l(3)R138: l(3)R138<1> (recessive) PMID:825718
- Nipped-A: Nipped-A<222.3> (recessive) PMID:10353901; Nipped-A<323> (recessive) PMID:10353901; Nipped-A<394.2> (recessive) PMID:10353901
- plph: plph<4E> (recessive) PMID:1551578
- Sfmbt: Sfmbt<1> PMID:16618800
- Tango5: Tango5<Δ> PMID:34019822
- pic: pic<S026316> (recessive) PMID:9409831; pic<EY01408> (recessive) PMID:15514059; pic<S026316> (recessive); 1 more
- S(CycE[JP])2.8: S(CycE<JP>)2.8<E6S19> (recessive) PMID:15454540; S(CycE<JP>)2.8<E6S4> (recessive) PMID:15454540
- Rab5: Rab5<Scim> (recessive) PMID:11290718
- l(3)tl: l(3)tl<1>
- Sdc: Sdc<23> PMID:16254604
- sw: sw<Dic-2> (recessive) PMID:12454067; sw<Dic-3> (recessive) PMID:12454067; sw<Dic-1> (recessive) PMID:12454067
- nompC: nompC<3> PMID:20696376; nompC<2> PMID:20696376
- l(1)G0430: l(1)G0430<G0430>
- mxc: mxc<SO> (recessive) PMID:7854313; mxc<G48> (recessive) PMID:28306023; mxc<22a-6> (recessive) PMID:28306023; 3 more
- l(3)S147804: l(3)S147804<S147804> (recessive)
- CG4287 (uncharacterized protein): CG4287<16C3>
- l(3)67BDa: l(3)67BDa<8> PMID:3136051; l(3)67BDa<12> PMID:3136051
- mus101: mus101<SM> PMID:11014818
- l(3)L1M: l(3)L1M<L1M> (recessive) PMID:14663523
- l(4)102CDv: l(4)102CDv<3> (recessive); l(4)102CDv<3> (recessive) PMID:4208793; l(4)102CDv<1> (recessive); 5 more
- Chi: Chi<k04405> PMID:9334334; Chi<g1> (recessive) PMID:8913756; Chi<e5.5> (recessive) PMID:8913756
- l(3)S005115: l(3)S005115<S005115> (recessive)
- l(3)S000625a: l(3)S000625a<S000625a> (recessive) PMID:9409831
- Inx2: Inx2<G0043>; Inx2<G0036>; Inx2<G0118>; 2 more
- CkIIalpha: CkIIα<Tik> (recessive)
- obst-A: obst-A<d02> (recessive) PMID:22544743; obst-A<d03> (recessive) PMID:22544743
- pan: pan<13> (recessive) PMID:4208793; pan<13a> (recessive) PMID:5569209; pan<13> (recessive); 4 more
- kst: kst<B1-14.1> (partially, recessive); kst<2> (partially, recessive); kst<1> (partially, recessive)
- Myb: Myb<el2507> (recessive) PMID:14761981; Myb<el1> (recessive) PMID:14761981
- l(2)45ABb: l(2)45ABb<1> (recessive) PMID:8045382; l(2)45ABb<2> PMID:10732682
- l(2)k06524: l(2)k06524<k06524> PMID:8224829
- Catsup: Catsup<9> PMID:7859742
- l(3)68Bb: l(3)68Bb<1> (recessive) PMID:3082712
- Tm1: Tm1<02299> (recessive) PMID:8635457
- Set2: Set2<1> PMID:17936709
- Ccdc56: Ccdc56<D11> (recessive) PMID:22610097; Ccdc56<D6> PMID:22610097
- eff: eff<mer1> (recessive) PMID:11732091
- Rme-8: Rme-8<2> (recessive) PMID:8045382; Rme-8<1> (recessive) PMID:8045382
- Ttd14 (TRPL translocation defect 14): Ttd14<P75L> PMID:26509977
- gammaTub23C: γTub23C<PI> (recessive) PMID:7828594
- l(1)G0173: l(1)G0173<G0173>
- EndoA: EndoA<EP927> (recessive); EndoA<EP593> (recessive) PMID:11955450; EndoA<26> (recessive) PMID:11927550
- l(3)96Aa (lethal (3) 96Aa): l(3)96Aa<14> (recessive, heat sensitive) PMID:8889525
- l(3)S044422: l(3)S044422<S044422> (recessive) PMID:9409831
- Stim: Stim<ko> (recessive) PMID:28131984
- l(3)S074510b: l(3)S074510b<S074510b> (recessive) PMID:9409831
- soz: soz<2> (recessive) PMID:2499511; soz<1> (recessive) PMID:2499512; soz<1> (recessive) PMID:2499511
- Acsl (Acyl-CoA synthetase long-chain): Acsl<05847> (recessive)
- l(1)G0382: l(1)G0382<G0382>
- ari-2: ari-2<07768> (recessive) PMID:10880484
- l(3)SG52: l(3)SG52<1> (recessive) PMID:2498166
- l(3)F19: l(3)F19<1> (recessive) PMID:108154
- ND-ACP: ND-ACP<1303> (recessive) PMID:14663523
- l(3)SG38: l(3)SG38<1> (recessive) PMID:2498166
- Gp93: Gp93<3> (recessive) PMID:20044986; Gp93<1> (recessive) PMID:20044986; Gp93<2> (recessive) PMID:20044986
- l(3)S097405: l(3)S097405<S097405> (recessive)
- l(3)S140901: l(3)S140901<S140901> (recessive) PMID:9409831
- Mrtf: Mrtf<S9> (recessive) PMID:15239956; Mrtf<S2> (recessive) PMID:15239956; Mrtf<F2> (recessive) PMID:15239956
- l(1)7Ca: l(1)7Ca<1> (recessive) PMID:2499512
- Itpr: Itpr<j5B4> (recessive) PMID:9208856; Itpr<90B.0> (recessive) PMID:11333238; Itpr<90B.0> (recessive) PMID:9273145; 4 more
- l(3)3450-G: l(3)3450-G<H2> (recessive)
- l(3)S007902 (lethal (3) S007902): l(3)S007902<S007902> (recessive) PMID:9409831
- sxc: sxc<4> (recessive) PMID:7896097; sxc<3> (recessive) PMID:7896097
- jumu (jumeau): jumu<03676> (recessive) PMID:10940625; jumu<06439> (recessive) PMID:10940625; jumu<D631> (recessive) PMID:10940625; 1 more
- l(3)S068601b: l(3)S068601b<S068601b> (recessive) PMID:9409831
- Hipk: Hipk<w.D1> PMID:17682052
- lace: lace<k05305> (nutrition conditional) PMID:20940226
- Iswi (Imitation SWI): Iswi<2> PMID:33980485
- Ddx56 (DEAD-box helicase 56): Ddx56<19Ff-2> (recessive) PMID:2499512
- l(3)F34: l(3)F34<1> (recessive) PMID:108154
- l(3)S093614: l(3)S093614<S093614> (recessive) PMID:9409831
- Rala: Rala<G0373>; Rala<G0174>; Rala<G0499>
- mys: mys<6> (recessive) PMID:2499512; mys<b9> (partially, heat sensitive) PMID:10572057
- l(4)102ABh: l(4)102ABh<4> (recessive) PMID:4208793; l(4)102ABh<1> (recessive); l(4)102ABh<5> (recessive); 7 more
- Gmap: Gmap<G0168>
- Mow (Modifier of white): Mow<gamma> (recessive) PMID:8676863; Mow<EMS> (recessive) PMID:8676863
- l(3)S037906: l(3)S037906<S037906> (recessive) PMID:9409831
- CG12128: ptch<1-3> PMID:39671501
- gbb: gbb<2> (recessive) PMID:10353905; gbb<1> (recessive) PMID:9636086; gbb<1> (recessive) PMID:10353905
- mbo: mbo<2> (recessive) PMID:10921908; mbo<1> (recessive) PMID:10921908
- AsnRS: AsnRS<3> (recessive) PMID:8683095
- gek: gek<D23> (recessive) PMID:9371783
- l(3)3450-N: l(3)3450-N<I5> (recessive)
- l(3)S014308: l(3)S014308<S014308> (recessive) PMID:9409831
- MICU1: MICU1<32> PMID:31042479
- l(3)F23: l(3)F23<1> (recessive) PMID:108154
- l(1)G0437: l(1)G0437<G0437>
- cm: cm<5> (recessive) PMID:2499512
- l(3)S097201b: l(3)S097201b<S097201b> (recessive) PMID:9409831
- l(3)S110013: l(3)S110013<S110013> (recessive) PMID:9409831
- Ntf-2: Ntf-2<G0428> (recessive) PMID:11943764; Ntf-2<G0125>; Ntf-2<G0274>
- l(3)S112803: l(3)S112803<S112803> (recessive)
- Rfx: Rfx<253> (recessive) PMID:12403718; Rfx<49> (recessive) PMID:12403718
- l(2)k07620 (lethal (2) k07620): l(2)k07620<k07620> (recessive) PMID:9491068
- Doa: Doa<S084402> (recessive) PMID:9409831
- l(3)87Cc: l(3)87Cc<2> (recessive) PMID:17248986; l(3)87Cc<3> (recessive) PMID:17248986
- l(2)45Ab: l(2)45Ab<1> (recessive) PMID:8045382; l(2)45Ab<2> (recessive) PMID:8045382
- AMPKalpha: AMPKα<2> PMID:24337116; AMPKα<D39>; AMPKα<3> PMID:20862213; 2 more
- l(2)45Bc: l(2)45Bc<2> (recessive) PMID:8045382; l(2)45Bc<1> (recessive) PMID:8045382
- glu: glu<k06821a>
- Ubc6: Ubc6<Δ1> (recessive) PMID:23685073; Ubc6<EY04634> (recessive) PMID:23685073
- l(3)S148016: l(3)S148016<S148016> (recessive) PMID:9409831; l(3)S148016<S148016> (recessive)
- kz: kz<25> (recessive) PMID:6437900; kz<23> PMID:2985265; kz<37> (recessive) PMID:6437900; 4 more
- l(3)68Ab: l(3)68Ab<1> (recessive) PMID:3082712
- l(2)45Af: l(2)45Af<1> PMID:10732682
- shg (shotgun): shg<2DN.GFP> PMID:28219947; shg<ΔS.α-Cat.GFP> PMID:28219947
- Eip75B: Eip75B<Δ51> (recessive) PMID:12194852
- Rpn3: Rpn3<1> (recessive) PMID:3082714; Rpn3<2> PMID:3082714; Rpn3<3> PMID:3082714
- Sec6: Sec6<Ex15> (recessive) PMID:15728258; Sec6<20> PMID:15897260; Sec6<125> PMID:15897260; 1 more
- Mybbp1A: Mybbp1A<1> (recessive) PMID:2503417; Mybbp1A<6>; Mybbp1A<6> PMID:2503417
- dsl: dsl<1> (recessive) PMID:2499512; dsl<3> (recessive) PMID:2499512; dsl<1> (recessive) PMID:2498166; 1 more
- l(3)S069805: l(3)S069805<S069805> (recessive)
- klg: klg<E1432> (recessive) PMID:9043060; klg<GS10439> (recessive) PMID:19104051; klg<E226> (recessive) PMID:19104051
- l(3)87Eg: l(3)87Eg<S061617> (recessive); l(3)87Eg<S061617> (recessive) PMID:9409831
- l(3)68Cb: l(3)68Cb<1> (recessive) PMID:3082712
- rut: Adcy1<mb1096> (recessive)
- flfl: flfl<N42> PMID:19204120
- CG6287: Phgdh<MI06828-TG4.0> PMID:38416643
- l(3)S130901: l(3)S130901<S130901> (recessive) PMID:9409831
- did (diminished discs): did<1> (recessive) PMID:2498166
- l(1)G0254: l(1)G0254<G0254>
- l(3)SG90: l(3)SG90<1> (recessive) PMID:2498166
- l(3)S000903: l(3)S000903<S000903> (recessive) PMID:9409831; l(3)S000903<S000903> (recessive)
- Ras85D: Ras85D<C33> (recessive) PMID:10226010; Ras85D<e2F> (recessive) PMID:10226010
- LanB1: LanB1<28a> PMID:19906841
- blw: blw<k04409> (recessive) PMID:10225996
- PIG-C: PIG-C<f05249> PMID:23250212
- l(1)G0199: l(1)G0199<G0199>
- Su(z)12: Su(z)12<1> (recessive) PMID:11546753; Su(z)12<3> (recessive) PMID:11546753; Su(z)12<2> (recessive) PMID:11546753; 1 more
- l(2)23Ab: l(2)23Ab<58.2> PMID:8001779; l(2)23Ab<58.3> PMID:8001779
- l(2)44Ea: l(2)44Ea<3> PMID:10732682; l(2)44Ea<2> PMID:10732682; l(2)44Ea<1> PMID:10732682
- Taf6: Taf6<XS-922> (recessive) PMID:11564865
- l(1)16Fc: l(1)16Fc<4> (non-rescuable maternal effect, recessive) PMID:2116353; l(1)16Fc<459> (non-rescuable maternal effect, recessive) PMID:2116353; l(1)16Fc<1> (dominant, non-rescuable maternal effect) PMID:2116353; 2 more
- prod: prod<AA> (recessive) PMID:14871887; prod<k08810> (recessive) PMID:9009204; prod<k08810> PMID:8224829; 1 more
- l(1)dd10: l(1)dd10<1> (recessive) PMID:2498166
- eIF3j: eIF3j<unspecified> PMID:11810242
- l(2)37Bb: l(2)37Bb<1> (recessive) PMID:8683095; l(2)37Bb<9> (recessive) PMID:8683095; l(2)37Bb<11> (recessive) PMID:8683095
- l(3)68Aa: l(3)68Aa<1> (recessive) PMID:3082712
- CrebA: CrebA<wR84> (recessive) PMID:9006079; CrebA<wR23> (recessive) PMID:9006079; CrebA<03576> (recessive) PMID:9006079; 4 more
- Orc5: Orc5<1> (recessive) PMID:11290306
- Vps25: Vps25<Pb2931> (recessive) PMID:16256745
- l(1)TK313: l(1)TK313<1> (recessive) PMID:1516819
- l(3)S078708: l(3)S078708<S078708> (recessive) PMID:9409831
- noc: noc<35Ba-3> (recessive) PMID:8289824; noc<35Ba-1> (recessive) PMID:8289824; noc<35Ba-4> (recessive) PMID:8289824; 1 more
- fey: fey<1> (recessive)
- AP-2alpha: AP-2α<3> (recessive) PMID:9118220
- Sps1: Sps1<k11320> (recessive) PMID:9491069; Sps1<k11320> (recessive) PMID:10444382; Sps1<k11320> (recessive) PMID:9491068
- l(3)62Da: l(3)62Da<1> (recessive) PMID:2511069
- l(3)F31: l(3)F31<1> (recessive) PMID:108154
- eRF3: eRF3<LR16> (recessive) PMID:14573473
- Schip1: Schip1<49> PMID:26954546; Schip1<GS12074> PMID:26954546
- l(1)ds8: l(1)ds8<1> (recessive) PMID:2498166
- rdx: rdx<88Aa-1> (recessive) PMID:2498166
- bub: bub<2L-2> (recessive) PMID:9136017
- rl: rl<3> (recessive); rl<7> (recessive) PMID:823073; rl<6> (recessive) PMID:823073; 3 more
- bt: bt<l-b> (recessive) PMID:7844153; bt<l-k> (recessive) PMID:7844153
- l(3)80Fj: l(3)80Fj<2-30> (recessive) PMID:11293800
- Sb: Sb<W> (recessive); Sb<sbd-12> (recessive); Sb<sbd-35>; 13 more
- asp: asp<1> (recessive) PMID:2511071
- bs: bs<2R14> (recessive) PMID:8787734; bs<13> (recessive) PMID:8787734; bs<unspecified> (recessive) PMID:9136017; 5 more
- l(3)S146607b: l(3)S146607b<S146607b> (recessive) PMID:9409831
- l(3)3450-H: l(3)3450-H<O2> (recessive)
- l(3)S097907a: l(3)S097907a<S018301b> (recessive) PMID:9409831; l(3)S097907a<S097907a> (recessive)
- l(3)S097406b: l(3)S097406b<S097406b> (recessive) PMID:9409831
- l(1)1Da: l(1)1Da<2> (recessive) PMID:2503417; l(1)1Da<1> (recessive) PMID:2503417; l(1)1Da<1>; 1 more
- ptc: ptc<Conf-1> (recessive) PMID:11112325
- SmD3: SmD3<k13107> (recessive) PMID:12072471; SmD3<ΔLR51> (recessive) PMID:12072471; SmD3<k09037> (recessive) PMID:12072471; 2 more
- Dscam1: Dscam1<3.31.8> (recessive) PMID:17851526; Dscam1<10.27.25> (recessive) PMID:17851526
- l(2)44Fc: l(2)44Fc<2> (recessive) PMID:8045382; l(2)44Fc<1> (recessive) PMID:8045382; l(2)44Fc<3> PMID:10732682
- Tango1: Tango1<2L3443> PMID:29138315
- milou: milou<k13910> (recessive) PMID:10225996
- l(3)S097001: l(3)S097001<S145006> (recessive) PMID:9409831; l(3)S097001<S108709> (recessive)
- Mhc: Mhc<2> (recessive) PMID:8045933
- l(3)S058412: l(3)S058412<S058412> (recessive) PMID:9409831; l(3)S058412<S058412> (recessive)
- Ehbp1: Ehbp1<T14> (recessive) PMID:22213802; Ehbp1<ΔEx24> (recessive) PMID:22213802; Ehbp1<k09837> (recessive) PMID:22213802
- l(3)S084204b: l(3)S084204b<S084204b> (recessive) PMID:9409831
- lab: lab<14> (recessive) PMID:7907275
- Rpn6: Rpn6<k00103> (recessive) PMID:12426099; Rpn6<2F> (recessive) PMID:12426099
- l(1)G0442: l(1)G0442<G0442>
- l(1)G0307: l(1)G0307<G0307>
- dsh: dsh<4> (recessive, rescuable maternal effect) PMID:3803719; dsh<3> (recessive) PMID:2499512; dsh<3> (recessive, rescuable maternal effect) PMID:3803719; 5 more
- l(3)S000107: l(3)S000107<S111802> (recessive); l(3)S000107<S008223> (recessive); l(3)S000107<S012224> (recessive); 5 more
- S6k: S6k<07084> (recessive) PMID:8978055
- rod: rod<H4.8> (recessive) PMID:9055083
- l(3)S113208a: l(3)S113208a<S113208a> (recessive) PMID:9409831
- l(1)TK135: l(1)TK135<1> (recessive) PMID:1516819
- l(3)S073015: l(3)S073015<S073015> (recessive); l(3)S073015<S073015> (recessive) PMID:9409831
- l(3)S104210a: l(3)S104210a<S104210a> (recessive) PMID:9409831
- l(3)SG28: l(3)SG28<1> (recessive) PMID:2498166
- blot: blot<M51> PMID:10433833
- 2R-L: 2R-L<84-2> (recessive) PMID:9136017
- Pex3: Pex3<2> (nutrition conditional) PMID:24945818; Pex3<1> (recessive) PMID:21826223
- shop: shop<C15> (nutrition conditional) PMID:38416643
- CCT6: CCT6<G0027>; CCT6<G0057>
- dsb: dsb<ko> PMID:28821389
- sd-9: sd-9<28> (recessive) PMID:14504225
- l(3)S082901: l(3)S082901<S082901> (recessive)
- l(3)S100502b: l(3)S100502b<S100502b> (recessive) PMID:9409831
- usp::Cten\Usp-1: usp::Cten\Usp-1<d-c> PMID:11105053
- Mmp1: Mmp1<Q112stop> PMID:19751719; Mmp1<Q112stop> PMID:19196956; Mmp1<2> PMID:20513443; 2 more
- Dronc: Dronc<30> PMID:15922568; Dronc<51> PMID:15922568; Dronc<11> PMID:15922568
- Antp (Antennapedia): Antp<Wu> PMID:3119426; Antp<B> PMID:3098627; Antp<18> (recessive) PMID:3098627; 3 more
- l(2)60Cd: l(2)60Cd<B151> (recessive) PMID:2127581; l(2)60Cd<B160> (recessive) PMID:2127581; l(2)60Cd<C606> (recessive) PMID:2127581
- l(3)S113105: l(3)S113105<S113105> (recessive) PMID:9409831
- l(3)F12: l(3)F12<1> (recessive) PMID:108154
- l(3)SzB90Cn: l(3)SzB90Cn<S135707> (recessive)
- abd-A: abd-A<hs.PS> (recessive) PMID:7918101
- l(3)S137908: l(3)S137908<S137908> (recessive) PMID:9409831
- eEF1gamma: eEF1γ<A70> (recessive) PMID:19841092
- l(1)9Fg (lethal (1) 9Fg): l(1)9Fg<7>; l(1)9Fg<2> (recessive); l(1)9Fg<3> (recessive); 1 more
- l(1)10Cc: l(1)10Cc<2> (recessive) PMID:2499512
- botv: botv<103> PMID:14998928
- l(3)S027005: l(3)S027005<S027005> (recessive)
- l(3)S085009: l(3)S085009<S085009> (recessive) PMID:9409831
- cdm: cdm<164> (recessive) PMID:19403829; cdm<sd4> (recessive) PMID:14504225; cdm<18> (recessive) PMID:14504225; 2 more
- l(3)S063602: l(3)S063602<S063602> (recessive)
- l(3)62Bh: l(3)62Bh<4> (recessive) PMID:2511069; l(3)62Bh<2> (recessive) PMID:2511069; l(3)62Bh<1> (recessive) PMID:2511069; 2 more
- U2af38: U2af38<ΔE18> (recessive) PMID:8816800
- Dg: Dg<248> PMID:17881734; Dg<323> PMID:17881734
- scb: scb<Vol-3> (recessive) PMID:10995831; scb<Vol-4> (recessive) PMID:10995831; scb<lK4> PMID:2249762; 1 more
- N (Notch): N<Nul> (recessive) PMID:1627479; N<Mcd5> (recessive) PMID:11719214; N<l1N-B> (recessive)
- bel: bel<5> (recessive) PMID:15572142
- Moe: Moe<G0323> (recessive) PMID:12511959; Moe<G0110>
- GAA1: GAA1<EY06905> PMID:23250212
- CG33228: CG33228<D31A> (recessive) PMID:15210994; CG33228<D2> (recessive) PMID:15210994
- l(3)S064411a: l(3)S064411a<S064411a> (recessive); l(3)S064411a<S110303> (recessive)
- l(3)S021204b: l(3)S021204b<S021204b> (recessive) PMID:9409831
- A122: A122<A122> (recessive) PMID:9725840
- l(3)S064318: l(3)S064318<S064318> (recessive) PMID:9409831; l(3)S064318<S064318> (recessive)
- mnd: mnd<1> (recessive) PMID:17248839; mnd<MV1422> (recessive) PMID:17248839
- Egm: Egm<1>; Egm<k14708>; Egm<1> PMID:16434470
- l(3)S130313a: l(3)S130313a<S142803b> (recessive) PMID:9409831
- l(3)62Bj: l(3)62Bj<1> (recessive) PMID:2511069
- Rap1: Rap1<rvB1> PMID:9927420
- l(1)2Ac: l(1)2Ac<1> (recessive) PMID:2499512
- l(3)S059403: l(3)S059403<S059403> (recessive)
- Galt: Galt<Δ1AP2> (chemical conditional, recessive) PMID:20519569
- l(3)S019203: l(3)S019203<S022911> (recessive) PMID:9409831; l(3)S019203<S141715> (recessive) PMID:9409831
- para: para<lk5> (recessive) PMID:8613752; para<lk5> (recessive) PMID:8251016; para<hd5> (recessive) PMID:7691105; 1 more
- l(1)G0020: l(1)G0020<G0020>
- l(3)DTS8: l(3)DTS8<1> (dominant, heat sensitive) PMID:4349421
- Ubx: Ubx<Ubx-Plac61> (recessive) PMID:7828822
- l(1)3Ag: l(1)3Ag<3> (recessive) PMID:2499512
- l(1)1Fc: l(1)1Fc<6> (recessive) PMID:2499512
- Hr78: Hr78<2> (recessive) PMID:9604930; Hr78<3> (recessive) PMID:9604930; Hr78<1> (recessive) PMID:9604930
- l(3)S145710a: l(3)S145710a<S047906> (recessive); l(3)S145710a<S106710> (recessive)
- l(3)S093501b: l(3)S093501b<S093501b> (recessive) PMID:9409831
- eEF5: eEF5<K51R> PMID:33852845
- mTor: mTor<G2256D> (recessive) PMID:16219781; mTor<ΔP> PMID:15296714
- hpo: hpo<BF33> (recessive) PMID:14561774; hpo<JM1> (recessive) PMID:14561774
- Ubc7: Ubc7<52-13> (recessive) PMID:10880487; Ubc7<5-4> (recessive) PMID:10880487; Ubc7<6-8> (recessive) PMID:10880487; 2 more
- l(3)87Ae (lethal (3) 87Ae): l(3)87Ae<2> (recessive) PMID:6800878; l(3)87Ae<1> (recessive) PMID:6800878; l(3)87Ae<7> (recessive) PMID:6800878; 5 more
- PIG-V (Phosphatidylinositol glycan anchor biosynthesis class V): PIG-V<f05618> PMID:23250212
- PolG1 (DNA polymerase gamma subunit 1): PolG1<9> (recessive) PMID:10581287; PolG1<Y873C> (recessive) PMID:28430993; PolG1<Y873H> (recessive) PMID:28430993; 3 more
- krz: krz<d1> PMID:21437272
- dind: dind<Δ9> (recessive) PMID:35115400
- Act5C: Act5C<2458> (recessive) PMID:12034866; Act5C<3267> (recessive) PMID:12034866; Act5C<3447> (recessive) PMID:12034866; 10 more
- l(3)S102908: l(3)S102908<S102908> (recessive) PMID:9409831
- hgo: Hgd<CR02282-TG4.0> PMID:38416643
- pds5: pds5<e3> PMID:16207752; pds5<e6> PMID:16207752
- dome (domeless): dome<G0383>; dome<G0468> PMID:14975725; dome<G0405>; 4 more
- crb: crb<07207> (recessive) PMID:8978055; crb<D88-3> (recessive) PMID:2344615
- lqfR: lqfR<SG62> (recessive) PMID:2498166; lqfR<Δ117> (recessive) PMID:19376106
- Nop60B: Nop60B<k05318> (recessive) PMID:10087258; Nop60B<k06308> (recessive) PMID:10087258
- l(3)3450-L: l(3)3450-L<D1> (recessive)
- Cyt-b5 (Cytochrome b5): Cyt-b5<k14202> (recessive) PMID:8725239
- Manf: Manf<Δ112> (recessive) PMID:19164766
- RNaseZ: RNaseZ<ED24> PMID:34338278; RNaseZ<ED24> PMID:26553808
- Rheb: Rheb<AV4> (recessive)
- ado: adolescent<9B> (recessive) PMID:1551578
- l(3)S103707b: l(3)S103707b<S103707b> (recessive) PMID:9409831
- l(3)S059416: l(3)S059416<S059416> (recessive) PMID:9409831
- Actn: Actn<16> (recessive) PMID:3928431; Actn<14> (recessive) PMID:3928431; Actn<14> (recessive) PMID:2499512; 11 more
- sktl: sktl<Δ15> (recessive) PMID:9832529; sktl<Δ24> (recessive) PMID:9832529; sktl<Δ5> (recessive) PMID:9832529; 2 more
- l(1)G0449: l(1)G0449<G0449>
- Hr4: Hr4<Hsp70.PK> (heat sensitive) PMID:15935763
- l(3)S011524: l(3)S011524<S011524> (recessive) PMID:9409831; l(3)S011524<S011524> (recessive)
- l(3)67Aa: l(3)67Aa<5> PMID:3136051; l(3)67Aa<4> PMID:3136051
- l(1)G0369: l(1)G0369<G0369>
- l(1)1Ec: l(1)1Ec<1> (recessive) PMID:2499512
- l(3)S082807: l(3)S082807<S082807> (recessive)
- Tsen54: Tsen54<e02731> PMID:35132432
- Pex1: Pex1<s4868> (recessive) PMID:21669930; Pex1<1> PMID:21669930
- l(1)3Bb: l(1)3Bb<7> (recessive) PMID:4631596; l(1)3Bb<19> PMID:6479445; l(1)3Bb<1> (recessive) PMID:4631596; 4 more
- wg: wg<Sp-m2> (recessive) PMID:9187086; wg<GBM> PMID:30355446
- l(1)air10 (lethal aberrant immune response 10): l(1)air10<1> (recessive) PMID:1907895
- l(3)62Bb: l(3)62Bb<3> (recessive) PMID:2511069; l(3)62Bb<2> (recessive) PMID:2511069; l(3)62Bb<1> (recessive) PMID:2511069
- scny: scny<Δ43> PMID:19837371; scny<EY08858> (recessive) PMID:19217892; scny<GS13655> (recessive) PMID:19217892
- sbr: sbr<16>
- l(3)S102409: l(3)S102409<S102409> (recessive)
- fray: fray<r3> (recessive) PMID:11163267; fray<r1> (recessive) PMID:11163267; fray<r2> (recessive) PMID:11163267; 1 more
- l(1)14Cc: l(1)14Cc<XR20> (rescuable maternal effect) PMID:8244005; l(1)14Cc<XR27> (rescuable maternal effect) PMID:8244005; l(1)14Cc<XR4> (rescuable maternal effect) PMID:8244005; 3 more
